positive regulation of defense response to virus by host
Mus musculus, Gene Ontology annotations

Any host process that results in the promotion of antiviral immune response mechanisms, thereby limiting viral replication.

Identifier: GO:0002230
Synonyms: positive regulation of antiviral response by host; up regulation of antiviral response by host; up-regulation of antiviral response by host; upregulation of antiviral response by host
Parent terms: is a regulation of defense response to virus by host
Aspect: biological process
Evidence codes: IBA biological aspect of ancestor; IC inferred by curator; IDA direct assay; IEA electronic annotation; IGI genetic interaction; IMP mutant phenotype; ISO sequence orthology; ISS sequence or structural similarity

Genes annotated directly (20):
- Aim2 (absent in melanoma 2): involved in, IMP PMID:19158675
- Ccl5 (C-C motif chemokine ligand 5): involved in, IC PMID:16208318
- Cgas (cyclic GMP-AMP synthase): involved in, IMP PMID:23258413; IDA PMID:23929945; IDA PMID:24077100; IBA; 2 more
- Eif2ak4 (eukaryotic translation initiation factor 2 alpha kinase 4): involved in, IDA PMID:16601681
- Hsp90aa1 (heat shock protein 90, alpha (cytosolic), class A member 1): involved in, ISS; IEA
- Il12b (interleukin 12b): involved in, IDA PMID:14688363; IEA; ISO
- Il23a (interleukin 23, alpha subunit p19): involved in, IDA PMID:14688363; IBA; IEA; ISO
- Il27 (interleukin 27): acts upstream of or within, IDA PMID:25268627; IGI with Ifng PMID:25268627
- Mavs (mitochondrial antiviral signaling protein): acts upstream of or within, IMP PMID:18780793 | involved in, ISS; IEA; ISO
- Pbld1 (phenazine biosynthesis-like protein domain containing 1): involved in, IMP PMID:39362857; IMP PMID:39589880
- Pbld2 (phenazine biosynthesis-like protein domain containing 2): involved in, ISS
- Pqbp1 (polyglutamine binding protein 1): involved in, ISS; IEA; ISO
- Ptpn22 (protein tyrosine phosphatase, non-receptor type 22 (lymphoid)): involved in, IMP (causally upstream of positive regulation of interferon-alpha production; causally upstream of positive regulation of interferon-beta production; occurs in dendritic cell; occurs in plasmacytoid dendritic cell; has input Cd86) PMID:23871208
- Pycard (PYD and CARD domain containing): involved in, IMP PMID:19158675
- Rigi (RNA sensor RIG-I): involved in, ISS; IEA; ISO
- Selenok (selenoprotein K): involved in, IMP PMID:21220695
- Tomm70a (translocase of outer mitochondrial membrane 70A): involved in, ISS; IEA; ISO
- Treml4 (triggering receptor expressed on myeloid cells-like 4): involved in, IMP PMID:25848864
- Zdhhc1 (zinc finger, DHHC domain containing 1): involved in, IMP PMID:25299331; ISO
- Zdhhc11 (zinc finger, DHHC domain containing 11): involved in, IMP PMID:29429998

Genes annotated directly: involved in, ISO (6):
Ercc6, Il12rb1, Il4, Pml, Stat1, Trim44

Genes annotated directly: involved in, IEA; ISO (8):
Dtx3l, Il23r, Parp9, Sin3a, Sting1, Traf3ip2, Trim6, Zc3h12a
